Organism: Homo sapiens
Source: MSigDB 2026.2.Hs, GO biological process

Members (419):
SRARP, CST11, EGLN2, CARD8, NR5A2, RNF34, RARB, PTF1A, MIR208A, TRIM3, TAF1, ZDHHC12, SFRP1, AKT1, TREX1, TMF1, AARS2, TP63, AHRR, PPP5C, NLRP6, CSNK1A1, NR2E1, ANKRD17, KAT2A,
TAX1BP1, IRAK4, FBXL2, ENPP3, DDX17, ABHD17A, ZDHHC5, NOD2, ZC3HAV1, MN1, BANF1, NR4A2, SCIMP, FABP5, BIRC3, RARG, F2RL1, NR2F6, DAB2, KDM4C, ZDHHC1, RORA, OAS3, FOXH1, HDAC2,
EFCAB6, NR2C2, PKN1, SREBF1, GPS2, FOXP1, GRAMD4, DNAAF4, CYP27B1, TRAF3IP3, DHRS3, THRB, UBQLN1, POU4F2, C1orf116, NR1H2, NCOA1, USP15, HERC5, BECN1, C1QBP, GPER1, NR6A1, STUB1, NAGK,
CPTP, TRIM25, PLPP1, NCOA3, BMP2, RAB7B, MSR1, TARBP2, PMEPA1, EZH2, ZDHHC9, KDM3A, DDX3X, MARCHF5, TRIM31, NR0B1, CALCOCO1, TCF7L2, PIM1, RNF170, CGAS, NR1H3, HNF4A, PAQR3, TRIM11,
TNF, ARNT, VPS11, NLRP3, PRKDC, PDE3A, SLC46A2, AKR1C3, KLF2, ZMIZ1, HAVCR2, PTPN22, RSAD2, TRIM10, DHX35, HMGB1, LYPLAL1, GBP2, HMGA2, TSPAN6, CYP26A1, OAS1, KDM5D, CRY1, RORC,
NLRX1, XIAP, NLRP1, MAVS, NR1I3, PUM2, BRCA1, PPP2CA, SCGB2A2, CCDC62, INAVA, STAT3, CYLD, PADI2, MAP3K7, CNOT9, RWDD1, ERBIN, UBA5, PCBP2, TLR3, IPO5, THRA, PRMT5, KDM1A,
ITCH, GNAS, TRAF6, TLR8, DDRGK1, BIRC2, PER1, CITED2, NCOR2, RELA, NR2C1, TLR4, YWHAH, IFI16, USP26, PYDC2, VDR, ZDHHC3, RNF14, DDX5, CYP26C1, PYCARD, MEFV, EGFR, FAM120B,
MIR708, DEFA1, UFD1, PHB1, TREM2, LACC1, TICAM1, RNF39, NR2E3, PAQR7, FOXA1, ZCCHC3, NR3C1, PTPRS, ESR2, STRN3, ZBTB7A, MAPK8, PELI2, OGT, STING1, TIRAP, TRERF1, OR51E2, STMP1,
RTN4, PPARG, HSPA1A, SCGB2A1, PLD3, NR5A1, IKBKB, SLC15A4, DDX41, PPARGC1B, TREML4, FCRL3, CD36, SLC19A1, ESR1, MIR4691, TRIM15, ZDHHC18, PIKFYVE, PRAME, TNIP2, ALPK1, RNF135, HEYL, JAK2,
HNF4G, DDX54, ESRRB, LEP, CALR, PRMT2, WDFY1, MYD88, HDAC6, PYDC5, NR1D2, IRF1, CASP1, NR2F1, ASXL1, LILRA4, EPG5, HSPA8, SYK, TRIM65, SMPDL3A, PTGIS, CYP24A1, NCOA2, TBX1,
SLC15A3, AURKB, LBH, CLOCK, PIAS2, ALOX15, PLA2G10, NPLOC4, MAP2K6, TRIM68, PPARA, PHB2, TAB1, IRF7, DEFA3, KANK2, CDK12, ABHD2, PDK3, RNF125, PUM1, AR, RBFOX2, SRC, TRIM69,
MARK4, CNOT2, NCOA4, UFL1, EIF2AK2, ZNRF4, PARP1, USP50, PPP6C, TBK1, HDAC1, NODAL, KCNK6, MUL1, OASL, CRY2, DHX33, AHR, NR3C2, UBR5, CYP26B1, ADCY7, PPARD, PAGR1, TLR9,
KMT2D, UFSP2, VPS18, SPSB3, PLIN5, SIRT1, TRIP4, LAMP2, MED1, RXRA, RIOK3, NCOR1, ESRRA, UBE3A, WBP2, SP100, MIR27B, LMO3, IRF5, NEDD4, NOP53, NR1I2, TCF21, DEFA1B, TRIM16,
DCBLD2, GBP5, HUWE1, IFIH1, LYN, RFTN1, TADA3, UNC93B1, SLC15A2, TIFA, LATS2, SAFB, RNF6, MIR613, IRAK1, FAM120A, CARM1, JUND, IRAK2, PAQR8, PPT1, CCDC92, ASXL2, DAXX, PARK7,
ZNFX1, CLPB, SEC14L1, LATS1, IRF3, ALOXE3, OTULIN, TKFC, TASL, NEK7, SAFB2, CTBP2, BTK, EP300, PAK1, PLCG2, RXRG, ZDHHC7, RIGI, ISL1, SMARCA4, RORB, HSPA1B, RHOXF1, P2RX7,
RXRB, ALOX15B, HERC6, PRKD1, SNW1, UFM1, MIR34A, NR2F2, NR1H4, ESRRG, IRF2, TLR7, PGR, PIK3AP1, TWIST1, BMAL1, YWHAE, NR4A1, ABHD8, GPATCH3, KCNK13, USP18, RARA, USP17L2, IRGM,
ACTN4, ZNF366, BRCC3, MYO1F, OR6A2, PGRMC2, NR1D1, NLRC3, DDX60, CNOT1, NOD1, CASR, NKX3-1, SNAI2, TLR6, TNFAIP3, DHX58, NR4A3, RIPK2

Set: GOBP_INTRACELLULAR_RECEPTOR_SIGNALING_PATHWAY
intracellular receptor signaling pathway
Exact source: GO:0030522
